Transcription factor: RFX4 (regulatory factor X4)
Species: Homo sapiens
Database: ChEA3 tissue library, cervix
Content: genes co-expressed with the factor in samples of this tissue

Co-expressed genes (300):
TUBA3D, RP11-23J9.7, AC130709.1, SSPOP, CCDC196, YWHAEP7, RBBP4P2, AC131097.4, PFN1P3, TAS2R12P, RP11-613H2.1, PFN1P10, BLID, PFN1P4, RP11-402G3.5, AC016582.2, KIF28P, HMGB1P35, RP11-495P10.10, HCG22, RP11-166N6.3, C1QTNF9, PARP4P3, GRIFIN, FAM238A,
RP11-403P17.5, RP11-231C14.6, MS4A15, PRAC2, OR5BT1P, BP-2171C21.2, OR52V1P, PFN1P8, RNF186, SIGLEC17P, RP4-809F18.1, MRPL35P3, LINC02572, TBC1D26, MYBPC1, RP11-74M13.5, RP11-206L10.8, CFAP99, CYP4F24P, GPR79P, HMGN2P35, SPDYE18, OR5BK1P, TRGV1, CTC-250P20.2,
PNOC, RP11-508N22.9, SAA2-SAA4, CRNN, PGAM2, CTD-2104P17.1, AC005779.2, CEACAM20, PLGLB2, IGKJ2, RP11-65B7.2, MIPEPP3, RP11-369J21.13, PDZK1P1, CADM3, GOLGA8M, PRSS51, RSU1P3, RP11-382B18.5, PRSS2, CALCB, RP11-1036E20.7, FAM3D, RAB44, RP11-404P21.9,
AC213203.1, AC055876.1, REG3A, NRXN1, H3P4, CRHBP, ANTXRLP1, LDC1P, ACSM5P1, TMEM191B, RP11-15B24.3, RP11-182J1.14, RP5-937E21.8, GPAA1P1, RAB6C-AS1, ENPP7P2, CTD-2285G11.1, ZNF727, PGBD4P3, NUS1P2, RP11-885B4.2, RP11-141C7.2, PDE4DIPP4, OR7E101P, CTD-2313N18.7,
GUCY2C, DSG1, DEFB109D, MUC22, IGKJ1, MGAM2, FEZF2, AC023908.1, RAB40AL, IDSP1, TSSK1B, AKAP17BP, STAB2, RP11-506K19.1, AC144568.4, TMC3, RP11-96C23.11, CSPG4P5, RFLNA, H3-7, RP11-574E24.3, UGT2A3, FOXS1, RP11-236F9.2, ENO4,
MRPL42P4, TDH, AC004381.8, ZNF705A, PFN1P6, BMS1P21, SMIM10L2A, RNY4P13, PTP4A1P6, RP11-848G14.2, SYT14P1, WEE2, HMGN2P15, CTD-2547E10.6, MYCN, AC096579.13, RTL1, RP11-505K9.4, FXYD6-FXYD2, RP11-686G8.1, FAM86FP, IGHE, HMGN2P38, TRBV27, ADAM20P1,
RP11-73B2.6, DEFB109A, ADAD2, DEFB109B, RP11-433C9.3, SIGLEC6, LRCOL1, CCDC179, C3orf85, ACSM5, FAM90A2P, LINC02881, INHCAP, RP11-741G21.1, RP11-403I13.9, RP11-522B15.6, ITLN2, UBE2Q2P6, CDR1, AL365273.1, ACR, HSFY2, PLAC9, OR2A1, ACSM1,
RP11-123K3.4, KRTDAP, ADH1C, RP11-98L12.2, ERICH6, PAH, FIGNL2, AF011889.5, PPP1R2P2, UBE2Q2P11, RP11-343C2.7, CFAP47, RP11-301M17.1, FXYD2, RP11-144C15.1, SHISA6, FOXD3, NTF3, DLGAP2, NKX6-2, SMURF2P1, KCNK4, RP11-84A14.6, ENDOU, KRT1,
GLUD1P2, TMEM238L, RP11-690I21.3, PKHD1L1, CLDN34, ANKFN1, RP11-481L19.3, RP11-266K4.1, GCSHP3, TTC36, RP11-119D9.4, TCL1B, RP11-303G3.6, AC009120.3, RP1-131F15.2, RP11-294C11.9, UBE2Q2P16, AC007875.2, RP11-322N21.2, RP11-113C12.4, CTB-16J4.1, CTD-2666L21.1, RPL23AP34, CYP4F25P, RP11-100G15.12,
FAM90A1, OR5AH1P, TPBGL, GPR146, CTD-2207L17.1, NKAPP1, DPYS, FAM91A3P, UGT2B7, IGKJ4, ADH1A, KCNJ10, FAM86HP, GS1-259H13.13, ABCB1, IFITM4P, CALML3, MUCL3, RP11-403I13.4, KRTAP5-2, RP11-844P9.2, CH17-13I23.3, RP11-81A22.5, RP11-119J18.1, MUC3A,
RP13-210D15.4, CDX1, RPL13P6, ANKRD62P1, SCGB2A2, RPSAP41, RP11-77K12.5, VPS11, RPS3AP34, RP11-481L19.2, PPP1R2P1, RP13-33H18.1, AC090958.5, RP11-472I20.5, VWFP1, RP11-58C22.1, SPINK7, ACOT6, CH17-385C13.2, TRIM26BP, RP11-1223D19.1, TRGV2, TEX26, FMO2, RP11-478C6.2,
AC007283.4, LILRP2, ANKRD20A17P, ADAMTS19, ACKR5, RP11-848P1.9, CDRT15, TPTE2, VSTM2A, GLUD1P6, RP11-763B22.3, CSPG4P11, ALDH3B2, SRD5A2, CYP2G1P, PPP1R2B, SNX18P26, RP11-100G15.10, MTTP, RP3-465N24.5, TSPEAR, RP11-307N16.6, RP11-17M15.2, ADGRF5, CAPN3
